RBX1
Homo sapiens, Harmonizome dataset Pathway Commons Protein-Protein Interactions

ring-box 1, E3 ubiquitin protein ligase. This locus encodes a RING finger-like domain-containing protein. The encoded protein interacts with cullin proteins and likely plays a role in ubiquitination processes necessary for cell cycle progression. This protein may also affect protein turnover. Related pseudogenes exist on chromosomes 2 and 5.[provided by RefSeq, Sep 2010] (NCBI Entrez Gene Database, 9978)

Link: http://www.ncbi.nlm.nih.gov/gene/9978
Set type: interacting protein
Association: protein-protein associations from low-throughput or high-throughput protein-protein interaction data
Measurement: association by data aggregation

Genes (964):
ARAP1, PPP1R12A, PTK2, HAX1, GADD45GIP1, TXLNG, GSK3B, UNC93B1, RAB20, MVP, BCCIP, STEAP3, VPS4A, SMC3, IQGAP1, SKP2, SEPTIN14, GNAI3, PTGS2, EPB41L5, TAOK3, PSMA3, CCT4, GNAQ, FGD3,
MAP2K4, ATP6V1H, SNF8, RAB18, NEDD4, UBXN7, TTI1, IQGAP3, PSME4, TSC1, PSMD14, PIK3R4, CSNK1A1, ARHGAP18, KEAP1, TRAF1, TM9SF1, CCNE1, NEK6, DDB2, ANKRD11, ARL8A, ELMO3, CCDC50, ABI1,
SEPTIN7, KLHL13, LEMD3, GRIPAP1, WDFY1, ATP6V1E1, GRB2, BCL2, PPP1CB, DCUN1D1, KLHL42, GLI2, SCAMP4, PLA2G4A, ARL8B, DYNC1LI2, RACGAP1, NRAS, PDZD8, MOB1B, GOLPH3, TUBB3, TSG101, MAPK1, PSMB8,
PRLR, TP53BP2, PSMD7, RPS6KA4, ASAH1, AP2B1, MVB12A, CHP1, SMC2, BNIP1, AP2M1, EED, KLHDC3, PATJ, RALB, RANBP1, BAG2, MAPK8IP3, CHD4, FEM1B, ERCC8, EXOC5, CPNE1, USO1, RHOT1,
SCFD2, RAB1B, RHEB, DCUN1D5, STX17, ABTB2, GH1, WDFY3, EXOC1, UCHL3, KIF1A, ATP6V1G1, PHLDA3, CUL4B, EPHA2, ZWILCH, OSBP, WASHC4, UBR5, STAM, BCAP31, EIF2B5, OSBPL3, CTNND1, KHDRBS1,
AHNAK, ARL1, ENC1, UBA52, MAP2K3, OSBPL8, SNX13, GPRC5A, FBXO27, PSMB5, CCND3, GFPT1, VPS28, PTK2B, AIDA, SCAMP2, TSPYL4, SEPTIN10, SH3GLB2, AP1G1, SMAD3, RAB11B, PLEKHF2, RAB14, VRK1,
PLEKHA2, DNM1L, DYNC1LI1, ZW10, PPT1, CADPS2, SAR1A, RPS6KA3, PLS1, SNX7, UHRF1, DCAF1, ATR, KLHL3, TJP1, SWAP70, UBA3, SEC61B, PSME2, ANXA2, CNN2, BAZ1A, CISD2, RSF1, CDC42BPB,
SNAPIN, CHMP1B, DYNLL1, MAPKAPK3, PLOD3, TAGLN2, DOP1B, ANXA1, SNX14, FBXW2, ARHGEF10L, PLEC, VPS45, CAND1, RACK1, RAB19, BLOC1S4, DUSP3, LGR5, NEURL2, COLGALT1, ERLIN2, VAMP3, MCM2, CDC42SE2,
LRRC14, RHOA, USP8, CUL1, RIMS1, GBF1, GPS1, EPS8L3, HSPA8, FBXL15, BRCA1, GOLPH3L, SNX8, USE1, REPS1, COMMD3, USH1C, VHL, TRPC4AP, PLEKHH1, FGD4, NAAA, ARF1, ANXA5, GOPC,
TJP2, ANXA3, KNTC1, DET1, CHMP6, RAB17, TCP1, VAMP7, PSMB7, ARFGEF1, HINT1, JAK2, CFL1, RAB9A, COPZ1, SNX12, EHD4, BAIAP2, TTC19, STAMBPL1, CHEK1, GOLGA7, RAB6A, DCUN1D3, CDC5L,
FBXO6, PRAME, FRZB, KLHL12, YWHAQ, UBE2R2, ERGIC3, DGKQ, CASK, TBL3, TRIM28, GNA11, CCT3, XPO7, CTSA, CCNA2, PHLDA2, SERTAD1, SACM1L, GH2, VRK2, EXOC8, SNX5, TGFBRAP1, ACOT11,
FBXW8, FBH1, TRIM74, PSMD13, FBXO7, FLOT1, SEPTIN9, ARHGEF2, USP7, JAK1, CHD3, FERMT1, MYOF, UBE2D3, IPCEF1, DAB2IP, PSME1, MAPK13, VPS52, STK39, PMF1, PSMD1, RAP1A, FBXO46, CSNK1E,
PSMA6, SCFD1, ARAP3, CCDC8, GBA1, TSPAN10, PSMA8, SEC61A1, HIF1A, FLNB, CUL4A, ARFGEF2, LGMN, HCFC1, PSMD6, RALA, COPE, ANXA11, HLA-B, RAB3GAP1, GOSR2, CDKN2A, ZWINT, STX16, SEPTIN2,
ATP6V1A, COPS5, LSG1, PPP2R2A, GOLT1B, SNX17, PITPNM1, RAB5C, PSMB10, CCT8, BLOC1S5, TFRC, CACYBP, ROCK1, PLIN3, TAOK1, WASF2, RAN, VIPAS39, LRBA, LANCL1, SYNJ2BP, STARD5, RB1, MDM2,
YKT6, WNK1, URGCP, GAA, TEC, FLII, PRKAG1, PSMD3, VPS18, ZFYVE1, VTA1, UBE2D2, CLTC, STK38, VPS35, COPG1, PIK3R1, VPS33A, PPM1A, RABL6, CDKN1B, NCOA3, CUL9, DCTN3, BLOC1S1,
IST1, YWHAG, STX7, GRK5, PITPNB, EPS8L2, PSMB3, APPL2, CDK2, COG5, VASP, GNAI2, ATP6V1B2, SHD, PKN2, TUBA1B, PICK1, CPLX1, ELOC, SNTB2, SH2D3A, SNX15, PALM2AKAP2, STX4, TP73,
SEPTIN8, CDC23, SKP1, EEF2, TBC1D10B, ADRM1, PSME3, PTPN9, TXLNA, NSF, MYH10, ATP6V1D, TPX2, SESN1, PSMB4, ARHGAP35, SEC23A, DTNBP1, COG4, EGFR, WASHC2A, H4C6, PSMB2, ACTG1, ATP6V0D1,
ANXA4, DGKK, LRCH2, FBXO32, AP3D1, ELOB, PSMC3, LYN, WLS, BRWD1, PLK1, PCYOX1, KLHL7, UBE2L3, PLEK2, ARHGAP8, PSMC6, AGK, USP28, TNFAIP8, MED8, GLI3, EPS8, SNX4, VPS29,
RAPGEF4, COP1, BAG6, FBXW5, RPS6KA5, KLC2, FIG4, RIC8A, TRIM24, MYH9, SIGMAR1, PSMB6, ERGIC1, TP53, KIF5B, KBTBD7, RAB5B, PSMD2, TAP2, CDK11A, SMAD2, SNX1, NFKBIA, PLEKHG3, FNBP1L,
PML, CPNE3, PSMB1, SNAP23, COPS3, STX18, CCT6A, EPB41L2, CUX1, ARHGEF26, BLOC1S6, TNK1, RHOBTB3, PPP1R7, FBXL12, SELENBP1, MKNK2, HAUS1, COG3, STAT5B, RMND1, SEC22B, VAC14, RAB1A, SEPTIN11,
PDS5B, FBXO22, PPP5C, USP9X, VPS25, ATP6V1C2, NIBAN2, MYO6, DNMBP, PALS1, ERBB3, ATP6V0C, ASPSCR1, SCP2, CTNNB1, MAPKAPK2, ACTN4, NAPG, UBE2G1, SNPH, CUL3, MAP3K7, IQGAP2, VTI1A, PSMA1,
BET1, EXPH5, PSMC1, MTSS1, BCL6, STX5, ATG3, PSMC2, GNAS, TUBGCP2, SPC25, AP3S1, CANX, RAB13, TRIM27, PRKDC, SLC30A9, CHMP1A, UBE2D1, TRAPPC4, SH3BP1, CRBN, DIDO1, SUZ12, VPS39,
RPS6KB1, PRKCD, STAG1, BIN1, RAP1GDS1, PSMD10, HSPA1B, NEU1, PLEKHA5, TDRD12, CALR, FBXW11, KLHL22, PGAM5, BCAP29, TBC1D9B, VPS26A, RNF2, GAPVD1, ARHGAP1, PTPN6, PSMD8, ZC3HC1, BMI1, TLN2,
GTPBP1, ARFRP1, PSMD9, ARL5A, CDIPT, CCT5, FBXO2, CCNF, PSMA7, MYB, GDI2, PSMC4, GOLIM4, PITPNA, PPP2R1B, EIF2B3, NEK9, VPS11, GRTP1, EXOC4, CASP3, FBXO25, CDK4, TBC1D4, EZH2,
RPS6KA1, KIF20B, OLA1, CAB39, BLOC1S2, DAPK1, PLEKHA1, PSMA5, PDCD6, NAPA, STX12, TRAPPC5, SMC1A, PSMC5, TRAPPC3, DIO2, RRAS, CHMP5, AHR, RNF126, COPB1, HAUS3, CCND1, AP2A1, CKS1B,
SGK3, SOCS1, ATP6V1C1, CUL7, ITPK1, CDK1, PDCD4, DDA1, RAB43, SESN2, ACSF2, EIF2B4, CUL5, VPS37B, CLN5, CORO7, STAT6, RAB35, PLA2G4B, LRP10, CSNK2A2, HNRNPUL1, MAPK8, EXOC6, PSMD11,
ERLIN1, OS9, COPS7A, CLPB, SHB, ATG7, GM2A, PSMB9, TBC1D1, RRAS2, YWHAZ, STARD10, MARK2, LAMP1, TELO2, NEDD8, DOCK5, PSMD5, SCYL1, GNAI1, RINT1, PRKAB1, MCM10, VPS51, GNB1,
PPP2CA, COPB2, CCND2, ARID1B, SFT2D3, ELAVL1, RAB25, ILKAP, RICTOR, NRBP1, VPS16, CHMP2A, COPS4, CCT2, STAT1, RAB23, SAMHD1, ANXA7, SLC25A33, PLEKHA7, TRRAP, ANAPC7, WASH2P, DOCK6, KIF4A,
SPECC1L, TLN1, STX3, AP3B1, RBBP4, WASL, ARHGEF11, SNAP29, CIB1, RPL5, PRL, UBE2G2, ZFPL1, CCT7, ADAM10, CDK5, LIN7C, VAMP8, TMED10, ARL2, SEC61G, PHB1, PSMA2, NAGLU, ARF6,
MAPK8IP2, RAG1, NCSTN, NUDC, RAP2B, PSMD4, BTRC, KLC4, CSH1, RAC1, PPP4R3A, RAB10, SNX6, PDCD6IP, ERGIC2, EIF2B1, MAP1S, DIAPH1, STXBP3, KIFC1, SDF4, RAB21, RAB2A, XPOT, NF2,
ARNT, RANBP17, NUP50, WDR11, SCAMP3, SEL1L, RABGAP1, DYNC1H1, VAPB, ARCN1, XPO4, STXBP2, ERBIN, KLC1, PSMF1, MAD2L1, TUBB2A, ARHGEF1, RAB7A, NEDD1, ANXA6, MPDZ, HLA-C, FBXO44, AKT1S1,
DST, VAPA, GLMN, MOSPD2, PSMA4, PSMD12, MAPK3, TOM1, NKIRAS2, CDC42BPG, STOML2, ANKFY1, RSU1, PIN1, PTPN1, RUFY1, CENPV, CUL2, DYNC1I2, GOSR1, TMED1, PPP1CA, RABL2A, ATM, DDB1,
HOXB4, AP2A2, OXSR1, EPHB2, CALM1, RELA, LAMTOR3, RAB3GAP2, RAB33B, RIN1, STAT5A, FBXO33, RASL11A, RIF1, ECSIT, ELOA, UBA1, PPM1B, WSB1, GLYR1, GAN, VAV2, FBXL5, FBXO3, OSBPL11,
MAP4K1, STAT3, RABL3, ANXA9, TUBB, GIGYF2, OSBPL10, EIF2D, DVL1, NCAPG, UBE2M, ILK, DVL3, RAB8A, KLHDC2, NF1, RABEP1, AP1S1, DCTN2, AP3M1, CNPY3, WDR26, HIP1R, SFT2D2, E2F1,
LAMP2, ARL15, ULK3, BAZ1B, SMAD4, TAB1, ARF4, HIP1, SNX2, CKAP5, ARL6IP1, MTOR, MAP2K2, WASHC5, NUDT16L1, SNX27, TAP1, HOOK2, ARHGAP17, DVL2, SEC31A, SMG5, PSAP, ABR, COPS6,
SCARB2, FBXO31, ING3, PRKAR2A, RHOG, PCTP, DYNLRB1, SNX9, LRRC41, SCAMP1, SH3GLB1, ACAP2, FBXO42, RHOF, MON2, YIF1A, CLASP2, DOCK1, LRR1, EHD1, GLI1, UBC, PIK3C2B, TOPORS, CLTA,
VPS4B, FBXO17, VPS36, DNM2, TBC1D15, SMG7, SYNE2, APP, CLCN7, KLHL41, PSEN1, TP53BP1, HTT, PACSIN2, MAPK7, SPTBN1, ARAF, KIF11, AP1M2, TBC1D17, MYO7B, SNX3, LMO7, MAPRE1, SUFU,
EXOC7, ATG5, PPM1G, HGS, SH3GL2, NRF1, RANGAP1, HOOK1, NSMCE3, PTP4A1, CSNK1D, KIF2A, RAB5A, RTN3, RHOT2, EXOC3, SYK, PHB2, FRMPD3, GALC, PRAF2, PRKAA1, FBXO11, PDS5A, EIF2B2,
MAPK14, UBR4, SMC4, LRCH4, PYCR3, STARD7, VPS33B, FBXW7, PPP1R9B, IRF9, EXOC2, RABAC1, CDC34, CDC42
